Organism: Homo sapiens
Source: Harmonizome dataset GeneRIF Biological Term Annotations
Set type: biological term
Association: gene-biological term associations from literature-supported statements describing functions of genes
Measurement: association by literature curation

Genes (66):
ASAH1, ATM, AURKB, BLM, BRCA1, BRCA2, BST1, BUB1B, CBX5, CD38, CD46, CDCA5, CDK1, CDK11A, CENPA, CHTF18, CHTF8, DAZ1, DCAF17, DDX11, DSCC1, ERCC6L, ESCO1, ESCO2, ESPL1,
FEN1, FMR1, GNRH1, GSTM1, GSTT1, HBB, HDAC3, HRAS, ITK, LRRK2, MAD2L1, MECP2, MEFV, NME1, OFD1, PDS5A, PNP, PTTG1, RAD51, RBMX, SERTAD1, SMC3, SMC5, SPAG5, SPIDR,
SPINK1, SRRM1, SSU72, STAG2, STAG3, SUPV3L1, TIMELESS, TIPIN, TNKS, TOP2A, UBE3A, VPS13A, WAPL, WRN, XRCC1, ZNF365

Set: sister
